GO term: karyogamy involved in conjugation with cellular fusion
Species: Schizosaccharomyces pombe
Database: Gene Ontology annotations
Description: During sexual reproduction, the creation of a single nucleus from multiple nuclei as a result of fusing the lipid bilayers that surround each nuclei. This occurs after cytogamy.
Identifier: GO:0000742
Parent terms: is a karyogamy; part of conjugation with cellular fusion
Aspect: biological process
Evidence codes: IBA biological aspect of ancestor; IEA electronic annotation; IGI genetic interaction; IMP mutant phenotype

Genes annotated directly (5):
- tht1 (nuclear membrane protein Tht1): involved in, IMP PMID:36650056; IMP PMID:9442101; IEA; IBA
- mto1 (gamma tubulin complex linker Mto1): involved in, IMP PMID:24196444
- mal3 (microtubule-binding protein Mal3): involved in, IMP PMID:24196444
- klp2 (kinesin-14 family minus-end directed microtubule motor Klp2): involved in, IGI with dhc1 PMID:11694582
- tht2 (karyogamy protein Tht2): involved in, IMP PMID:16303567
